meiotic recombination checkpoint signaling
Aspergillus nidulans FGSC A4, Gene Ontology annotations

A signaling process that contributes to a meiotic recombination checkpoint, that acts during late prophase I (pachytene) and prevents segregation of homologous chromosomes until recombination is completed, ensuring proper distribution of the genetic material to the gametes.

Identifier: GO:0051598
Synonyms: meiotic recombination checkpoint; pachytene checkpoint; signal transduction involved in meiotic recombination checkpoint
Parent terms: is a meiotic cell cycle checkpoint signaling; is a negative regulation of meiotic nuclear division
Aspect: biological process
Evidence codes: IBA biological aspect of ancestor; IEA electronic annotation

Genes annotated directly (3):
- ANIA_00103 (uncharacterized protein): involved in, IEA
- ANIA_05494 (serine/threonine protein kinase chkA): involved in, IEA
- ANIA_05516 (putative meiosis specific protein Hop1): involved in, IBA
